Organism: Saccharomyces cerevisiae S288C
Source: Saccharomyces Genome Database phenotype annotations

Genes whose perturbation gives this phenotype (3):
- CAB1 (pantothenate kinase): reduction of function, classical genetics, permissive temperature (30°C), growth unaffected when compared to wt which is about 150X more susceptible PMID:31409644
- VHR2 (Vhr2p): null, classical genetics PMID:11342098
- TPO1 (polyamine transporter TPO1): null, classical genetics PMID:11342098

Phenotype: resistance to chemicals: increased (terbinafine)
Parent terms: is a resistance to chemicals: increased
